Mycobacterium tuberculosis CDC1551: curated Gene Ontology annotations (part 2 of 2)
Source: UniProt-GOA
Evidence codes: EXP inferred from experiment; HDA high-throughput direct assay; IDA direct assay; IEP expression pattern; IMP mutant phenotype; IPI physical interaction; ISS sequence or structural similarity; TAS traceable author statement

biotin carboxylase activity (molecular function, GO:0004075)
- accA1 (Biotin-dependent 3-methylcrotonyl-coenzyme A carboxylase alpha1 subunit): enables, ISS

biotin--[biotin carboxyl-carrier protein] ligase activity (molecular function, GO:0004077)
- birA (biotin--[biotin carboxyl-carrier protein] ligase): enables, IDA PMID:18509457

bis(5'-nucleosyl)-tetraphosphatase (asymmetrical) activity (molecular function, GO:0004081)
- glyQS: enables, IDA PMID:19710017

branched-chain 2-oxo acid dehydrogenase activity (molecular function, GO:0003863)
- bkdB (3-methyl-2-oxobutanoate dehydrogenase subunit beta): enables, ISS
- bkdA (3-methyl-2-oxobutanoate dehydrogenase subunit alpha): enables, ISS

carboxyl- or carbamoyltransferase activity (molecular function, GO:0016743)
- pccB-3 (Propionyl-CoA carboxylase, beta subunit): enables, IDA PMID:15308633

carboxylesterase activity (molecular function, GO:0106435)
- nlhH (Carboxylesterase NlhH): enables, ISS
- MT0051 (AB hydrolase-1 domain-containing protein): enables, IDA PMID:20957207
- lipF (Carboxylesterase/phospholipase LipF): enables, ISS

cardiolipin binding (molecular function, GO:1901612)
- mmpL3: enables, ISS

cardiolipin synthase (CMP-forming) activity (molecular function, GO:0043337)
- pgsA-1 (Putative cardiolipin synthase): enables, ISS

channel activity (molecular function, GO:0015267)
- PPE51: enables, ISS

cholest-4-en-3-one 26-monooxygenase activity (molecular function, GO:0036199)
- cyp125 (Steroid C26-monooxygenase): enables, ISS
- cyp124: enables, ISS
- cyp142 (Steroid C26-monooxygenase): enables, ISS

cholesterol 26-hydroxylase activity (molecular function, GO:0031073)
- cyp124: enables, ISS
- cyp142: enables, ISS

cholesterol dehydrogenase (NAD+) activity (molecular function, GO:0102294)
- MT1137: enables, ISS

cholesterol oxidase activity (molecular function, GO:0016995)
- choD: enables, ISS

chorismate mutase activity (molecular function, GO:0004106)
- MT0975: enables, ISS
- mbtI (Salicylate synthase): enables, ISS
- MT1933: enables, ISS

citrate synthase activity (molecular function, GO:0036440)
- gltA-3: enables, ISS

cobalt ion binding (molecular function, GO:0050897)
- folC: enables, IDA PMID:18566510

coenzyme F420H2:quinone oxidoreductase activity (molecular function, GO:0052755)
- MT1299: enables, ISS
- ddn: enables, ISS
- MT1609: enables, ISS

cysteine desulfurase activity (molecular function, GO:0031071)
- iscS (Iscs-like cysteine desulfurase): enables, ISS

dTDP-4-dehydrorhamnose 3,5-epimerase activity (molecular function, GO:0008830)
- rmlC (dTDP-4-dehydrorhamnose 3,5-epimerase): enables, ISS

dTDP-4-dehydrorhamnose reductase activity (molecular function, GO:0008831)
- rmlD (dTDP-4-dehydrorhamnose reductase): enables, ISS

dTDP-glucose 4,6-dehydratase activity (molecular function, GO:0008460)
- rmlB (dTDP-glucose 4,6-dehydratase): enables, ISS

diacylglycerol O-acyltransferase activity (molecular function, GO:0004144)
- MT3172 (Putative diacyglycerol O-acyltransferase MT3172): enables, ISS
- tgs4 (Probable diacyglycerol O-acyltransferase Tgs4): enables, ISS
- MT2343 (Putative diacyglycerol O-acyltransferase MT2343): enables, ISS
- MT3584 (Putative diacyglycerol O-acyltransferase MT3584): enables, ISS
- MT0231 (Putative diacyglycerol O-acyltransferase MT0231): enables, ISS
- MT2557 (Putative diacyglycerol O-acyltransferase MT2557): enables, ISS
- MT0919 (Putative diacyglycerol O-acyltransferase MT0919): enables, ISS
- MT3848 (Putative diacyglycerol O-acyltransferase MT3848): enables, ISS
- MT1809 (Putative diacyglycerol O-acyltransferase MT1809): enables, ISS
- tgs2 (Probable diacyglycerol O-acyltransferase tgs2): enables, ISS
- tgs3 (Probable diacyglycerol O-acyltransferase tgs3): enables, ISS
- tgs1 (Probable diacyglycerol O-acyltransferase tgs1): enables, ISS
- MT3481 (Putative diacyglycerol O-acyltransferase MT3481): enables, ISS
- MT1468 (Putative diacyglycerol O-acyltransferase MT1468): enables, ISS

diacylglycerol binding (molecular function, GO:0019992)
- mmpL3: enables, ISS

dihydropteroate synthase activity (molecular function, GO:0004156)
- folP1 (Dihydropteroate synthase): enables, ISS

disulfide oxidoreductase activity (molecular function, GO:0015036)
- trx-2: enables, IDA PMID:14871480; enables, TAS

enoyl-[acyl-carrier-protein] reductase (NADH) activity (molecular function, GO:0004318)
- inhA (Enoyl-[acyl-carrier-protein] reductase [NADH]): enables, ISS

epoxide hydrolase activity (molecular function, GO:0004301)
- MT1988 (Epoxide hydrolase B): enables, IDA PMID:18585390

exopolyphosphatase activity (molecular function, GO:0004309)
- ppx (Exopolyphosphatase 1): enables, EXP PMID:22132215
- ppx2 (Exopolyphosphatase 2): enables, EXP PMID:25784702

fatty acyl-CoA hydrolase activity (molecular function, GO:0047617)
- tesA (Thioesterase TesA): enables, ISS
- fcoT ((2E)-enoyl-[ACP] glycyltransferase): enables, ISS

ferroxidase activity (molecular function, GO:0004322)
- hupB (DNA-binding protein HupB): enables, ISS

glucokinase activity (molecular function, GO:0004340)
- ppgK (Polyphosphate glucokinase): enables, ISS

glucose-1-phosphate thymidylyltransferase activity (molecular function, GO:0008879)
- rmlA (Glucose-1-phosphate thymidylyltransferase): enables, ISS

glutamate-cysteine ligase activity (molecular function, GO:0004357)
- egtA (Glutamate--cysteine ligase EgtA): enables, ISS

glutamine synthetase activity (molecular function, GO:0004356)
- glnA2: enables, ISS
- MT2928: enables, IDA PMID:16262797
- glnA1: enables, ISS

glutathione gamma-glutamate hydrolase (molecular function, GO:0036374)
- ggt-1: enables, TAS; enables, IDA PMID:16452418

glyceraldehyde-3-phosphate dehydrogenase (NAD+) (phosphorylating) activity (molecular function, GO:0004365)
- gap: enables, ISS

glycerol channel activity (molecular function, GO:0015254)
- PPE51: enables, ISS

glycerol kinase activity (molecular function, GO:0004370)
- glpK (Glycerol kinase): enables, ISS

glycerol transmembrane transporter activity (molecular function, GO:0015168)
- PPE51: enables, ISS

glycerophosphodiester phosphodiesterase activity (molecular function, GO:0008889)
- glpQ1 (Probable glycerophosphodiester phosphodiesterase 1): enables, ISS

glycine-tRNA ligase activity (molecular function, GO:0004820)
- glyQS: enables, IDA PMID:17545306; enables, IDA PMID:17544401; enables, IDA PMID:19710017

guanine phosphoribosyltransferase activity (molecular function, GO:0052657)
- hpt (Hypoxanthine-guanine phosphoribosyltransferase): enables, ISS

heme binding (molecular function, GO:0020037)
- cyp124: enables, ISS
- cyp142: enables, ISS

heparin binding (molecular function, GO:0008201)
- MT3046 (Vitamin K epoxide reductase domain-containing protein): enables, IDA PMID:15234978

heteroglycan alpha-mannosyltransferase activity (molecular function, GO:0047264)
- pimC: enables, IDA PMID:11964144

homoserine dehydrogenase activity (molecular function, GO:0004412)
- hom: enables, ISS

host cell surface binding (molecular function, GO:0046812)
- MT2780: enables, IDA PMID:18096644

hypoxanthine phosphoribosyltransferase activity (molecular function, GO:0004422)
- hpt: enables, ISS

identical protein binding (molecular function, GO:0042802)
- sugC: enables, ISS

initiation-specific glycolipid 1,6-alpha-mannosyltransferase activity (molecular function, GO:0033164)
- pimC: enables, IDA PMID:11964144

inositol-3-phosphate synthase activity (molecular function, GO:0004512)
- ino1 (Inositol-3-phosphate synthase): enables, ISS

isochorismate pyruvate lyase activity (molecular function, GO:0043904)
- mbtI: enables, ISS

isochorismate synthase activity (molecular function, GO:0008909)
- menF (Putative isochorismate synthase MenF): enables, ISS
- mbtI: enables, ISS

isocitrate dehydrogenase (NADP+) activity (molecular function, GO:0004450)
- icd (Isocitrate dehydrogenase [NADP] 1): enables, ISS

isocitrate lyase activity (molecular function, GO:0004451)
- icl2 (Isocitrate lyase 2): enables, EXP PMID:10572116; enables, EXP PMID:16879647
- icl1 (Isocitrate lyase 1): enables, EXP PMID:10572116; enables, EXP PMID:16879647

lactose transmembrane transporter activity (molecular function, GO:0015155)
- PPE51: enables, ISS

lipoyl-dependent peroxiredoxin activity (molecular function, GO:0160319)
- ahpC: enables, ISS

long-chain fatty acid [acyl-carrier-protein] ligase activity (molecular function, GO:0008922)
- mbtM (Medium/long-chain-fatty-acid--[acyl-carrier-protein] ligase MbtM): enables, ISS
- fadD10: enables, ISS

long-chain fatty acid-CoA ligase activity (molecular function, GO:0004467)
- fadD19 (Medium/long-chain-fatty-acid--CoA/3-oxocholest-4-en-26-oate--CoA ligase): enables, ISS
- fadD13: enables, ISS

long-chain-alcohol O-fatty-acyltransferase activity (molecular function, GO:0047196)
- tgs2: enables, ISS

magnesium ion binding (molecular function, GO:0000287)
- folC: enables, IDA PMID:18566510
- mbtI: enables, ISS
- gmhB: enables, ISS
- glcB: enables, IDA PMID:12393860

malate synthase activity (molecular function, GO:0004474)
- glcB: enables, IDA PMID:12393860

maltose alpha-D-glucosyltransferase activity (molecular function, GO:0047471)
- treS: enables, ISS

manganese ion binding (molecular function, GO:0030145)
- glcB: enables, IDA PMID:12393860
- MT1739 (Nudix hydrolase domain-containing protein): enables, IDA PMID:12906832

mannose-1-phosphate guanylyltransferase (GDP) activity (molecular function, GO:0008928)
- mpg1: enables, IDA PMID:11302803

mannosyl-3-phosphoglycerate phosphatase activity (molecular function, GO:0050531)
- gpgP (Glucosyl-3-phosphoglycerate phosphatase): enables, ISS

mannosyltransferase activity (molecular function, GO:0000030)
- MT1671 (Uncharacterized protein): enables, IMP PMID:16704981

medium-chain fatty acid-CoA ligase activity (molecular function, GO:0031956)
- fadD19: enables, ISS

methylisocitrate lyase activity (molecular function, GO:0046421)
- icl1: enables, EXP PMID:16879647

methylthioadenosine nucleosidase activity (molecular function, GO:0008930)
- mtnN: enables, ISS

molybdate ion binding (molecular function, GO:0030973)
- modA (Molybdate-binding protein ModA): enables, ISS

monooxygenase activity (molecular function, GO:0004497)
- MT3134 (Baeyer-Villiger monooxygenase): enables, IDA PMID:16839762

oligopeptide transmembrane transporter activity (molecular function, GO:0035673)
- MT3765 (ABC transmembrane type-1 domain-containing protein): enables, IDA PMID:19671666
- MT3766 (ABC transmembrane type-1 domain-containing protein): enables, IDA PMID:19671666
- MT3764 (ABC transporter domain-containing protein): enables, IDA PMID:19671666

peptide-methionine (S)-S-oxide reductase activity (molecular function, GO:0008113)
- MT2748: enables, TAS

peptidoglycan L,D-transpeptidase activity (molecular function, GO:0071972)
- ldtB (L,D-transpeptidase 2): enables, IDA PMID:20305661

peptidoglycan beta-N-acetylmuramidase activity (molecular function, GO:0033922)
- MT4034: enables, IDA PMID:15680239

peptidoglycan glycosyltransferase activity (molecular function, GO:0008955)
- ftsW (Probable peptidoglycan glycosyltransferase FtsW): enables, ISS
- rodA: enables, ISS

phosphatase activity (molecular function, GO:0016791)
- MT0162: enables, IDA PMID:19240079

phosphatidate cytidylyltransferase activity (molecular function, GO:0004605)
- cdsA (Phosphatidate cytidylyltransferase): enables, ISS

phosphatidylcholine phospholipase C activity (molecular function, GO:0034480)
- plcA (Phospholipase C A): enables, EXP PMID:12100560
- plcC (Phospholipase C C): enables, EXP PMID:12100560
- plcB (Phospholipase C B): enables, EXP PMID:12100560
- plcD (Phospholipase C D): enables, EXP PMID:12100560
- lipF: enables, ISS

phosphatidylethanolamine binding (molecular function, GO:0008429)
- mmpL3: enables, ISS

phosphatidylglycerol binding (molecular function, GO:1901611)
- mmpL3: enables, ISS

phosphatidylinositol alpha-mannosyltransferase activity (molecular function, GO:0043750)
- pimA: enables, ISS
- pimC: enables, IDA PMID:11964144

phosphatidylinositol binding (molecular function, GO:0035091)
- mmpL3: enables, ISS

phosphatidylinositol trisphosphate phosphatase activity (molecular function, GO:0034594)
- MT0162: enables, IDA PMID:17584180

phosphatidylinositol-3-phosphate phosphatase activity (molecular function, GO:0004438)
- MT0162: NOT enables, IDA PMID:15753315

phosphoglycerate dehydrogenase activity (molecular function, GO:0004617)
- serA: enables, ISS

polyphosphate-glucose phosphotransferase activity (molecular function, GO:0047330)
- ppgK: enables, ISS

protein binding (molecular function, GO:0005515)
- MT2692 (Transmembrane protein): enables, IPI with UniProtKB:P9WIQ7 PMID:19159459
- MT0665: enables, IPI with UniProtKB:P9WFK1 PMID:17804795; enables, IPI with UniProtKB:P9WFJ9 PMID:17804795
- MT2716 (Anti-sigma factor antagonist): enables, IPI with UniProtKB:P9WGI3 PMID:16263329; enables, IPI with UniProtKB:P9WGX7 PMID:16263329; enables, IPI with UniProtKB:P9WGE3 PMID:16263329
- mas-2: enables, IPI with UniProtKB:P9WIN5 PMID:15749014
- MT1234 (PPE family protein): enables, IPI with UniProtKB:O60603 PMID:19880448
- MT3907: enables, IPI with UniProtKB:P9WNK5 PMID:16844784; enables, IPI with UniProtKB:P9WQD7 PMID:16213523; enables, IPI with UniProtKB:P9WPB1 PMID:16213523
- MT2506: enables, IPI with UniProtKB:Q79FE1 PMID:16458305; enables, IPI with UniProtKB:Q79FE1 PMID:22733768
- MT0714: enables, IPI with UniProtKB:P9WNK5 PMID:16844784

protein dimerization activity (molecular function, GO:0046983)
- glyQS: enables, IDA PMID:17544401; enables, IDA PMID:17545306

protein histidine kinase activity (molecular function, GO:0004673)
- pdtaS: enables, ISS
- senX3 (Sensor-like histidine kinase SenX3): enables, ISS
- prrB (Sensor-type histidine kinase PrrB): enables, ISS
- kdpD (Sensor protein KdpD): enables, ISS

protein homodimerization activity (molecular function, GO:0042803)
- MT2692: enables, IPI with UniProtKB:O06197 PMID:19159459
- aroE: enables, IPI with UniProtKB:P95001 PMID:16298142
- MT3469: enables, IPI with UniProtKB:O50390 PMID:15933203
- MT1988: enables, IPI with UniProtKB:P95276 PMID:18585390
- MT0785 (Nuclear transport factor 2 domain-containing protein): enables, IPI with UniProtKB:P71817 PMID:18589008
- sugC: enables, ISS
- phoU2: enables, ISS
- phoU1: enables, ISS

protein methyltransferase activity (molecular function, GO:0008276)
- egtD: enables, ISS

protein serine kinase activity (molecular function, GO:0106310)
- MT1410 (Multidomain regulatory protein MT1410): enables, ISS
- pknD (Serine/threonine-protein kinase PknD): enables, ISS
- pknI: enables, ISS

protein serine/threonine phosphatase activity (molecular function, GO:0004722)
- MT1410: enables, ISS
- MT0162: enables, IDA PMID:17584180
- pstP: enables, ISS

protein tyrosine kinase activity (molecular function, GO:0004713)
- ptkA (Tyrosine-protein kinase PtkA): enables, ISS

protein tyrosine phosphatase activity (molecular function, GO:0004725)
- MT0162: enables, IDA PMID:10986245; enables, IDA PMID:17584180
- ptpA (Low molecular weight protein-tyrosine phosphatase A): enables, ISS

protein-disulfide reductase activity (molecular function, GO:0015035)
- trx-2: enables, IDA PMID:18723612

protein-lysine-acetyltransferase activity (molecular function, GO:0061733)
- eis: enables, ISS
- MT3532.1: enables, ISS
- MT0822 (Acetyl- and succinyl-CoA transferase MT0822): enables, ISS

pyruvate dehydrogenase (acetyl-transferring) activity (molecular function, GO:0004739)
- aceE (Pyruvate dehydrogenase E1 component): enables, ISS

quinol-cytochrome-c reductase activity (molecular function, GO:0008121)
- qcrC (Cytochrome bc1 complex cytochrome c subunit): enables, ISS
- qcrB (Cytochrome bc1 complex cytochrome b subunit): enables, ISS

ribose-5-phosphate isomerase activity (molecular function, GO:0004751)
- rpiB (Ribose-5-phosphate isomerase B): enables, ISS

serine-type D-Ala-D-Ala carboxypeptidase activity (molecular function, GO:0009002)
- pbpA: enables, ISS

shikimate 3-dehydrogenase (NADP+) activity (molecular function, GO:0004764)
- aroE: enables, IDA PMID:12356471; enables, IDA PMID:16298142

small molecule binding (molecular function, GO:0036094)
- birA: enables, EXP PMID:20169168

sphingomyelin phosphodiesterase activity (molecular function, GO:0004767)
- spmT: enables, ISS

steroid Delta-isomerase activity (molecular function, GO:0004769)
- MT1137: enables, ISS

sterol binding (molecular function, GO:0032934)
- MT0785: enables, IDA PMID:18589008

succinate dehydrogenase (quinone) activity (molecular function, GO:0008177)
- frdA: enables, ISS
- frdB: enables, ISS

tRNA dihydrouridine synthase activity (molecular function, GO:0017150)
- dus (Probable tRNA-dihydrouridine synthase): enables, ISS

tagatose-6-phosphate kinase activity (molecular function, GO:0009024)
- pfkB: enables, ISS
- pfkA (ATP-dependent 6-phosphofructokinase): enables, ISS

thiol oxidase activity (molecular function, GO:0016972)
- MT1716 (Soluble secreted antigen MPT53): enables, IDA PMID:20060836

thioredoxin-dependent peroxiredoxin activity (molecular function, GO:0140824)
- bcpB (Putative peroxiredoxin MT1643): enables, ISS
- bcp (Putative peroxiredoxin MT2597): enables, ISS

thioredoxin-disulfide reductase (NADPH) activity (molecular function, GO:0004791)
- trxB (Thioredoxin reductase): enables, ISS

trans-2-enoyl-CoA reductase (NADH) activity (molecular function, GO:0050343)
- inhA: enables, ISS

trehalose transmembrane transporter activity (molecular function, GO:0015574)
- lpqY: enables, ISS
- sugC: enables, ISS
- PPE51: enables, ISS

zinc ion binding (molecular function, GO:0008270)
- gmhB: enables, ISS

Actinobacterium-type cell wall biogenesis (biological process, GO:0071766)
- ppsD: involved in, ISS
- ppsA: involved in, ISS
- ppsB: involved in, ISS
- MT3766: involved in, IDA PMID:19671666

D-amino acid catabolic process (biological process, GO:0019478)
- dao: involved in, ISS

D-glucose transmembrane transport (biological process, GO:1904659)
- PPE51: involved in, ISS

DIM/DIP cell wall layer assembly (biological process, GO:0071770)
- mas-2: involved in, IDA PMID:15749014

DNA damage response (biological process, GO:0006974)
- MT2792 (LysM domain-containing protein): involved in, IEP PMID:16885473; involved in, IDA PMID:12427951

GDP metabolic process (biological process, GO:0046710)
- mpg1: involved in, IDA PMID:11302803

L-arginine transmembrane transport (biological process, GO:1903826)
- MT0544 (Amino acid permease/ SLC12A domain-containing protein): involved in, IMP PMID:10648515

L-methionine biosynthetic process (biological process, GO:0071265)
- hom: involved in, ISS

L-methylmalonyl-CoA metabolic process (biological process, GO:0046491)
- mas-2: involved in, IDA PMID:15749014

L-threonine biosynthetic process (biological process, GO:0009088)
- hom: involved in, ISS

L-threonine metabolic process (biological process, GO:0006566)
- ilvA (L-threonine dehydratase biosynthetic IlvA): involved in, ISS

Mo-molybdopterin cofactor biosynthetic process (biological process, GO:0006777)
- MT0891 (Molybdopterin synthase sulfur carrier subunit): involved in, IDA PMID:20971904

acyl-CoA biosynthetic process (biological process, GO:0071616)
- pccB-3: involved in, IDA PMID:15308633

beta-lactam antibiotic catabolic process (biological process, GO:0030655)
- MT3778: involved in, IDA PMID:18217931

biological process involved in interaction with host (biological process, GO:0051701)
- MT3765: involved in, IMP PMID:16322769
- MT3644 (Nonspecific lipid-transfer protein): involved in, IMP PMID:15928073
- MT0162: involved in, IDA PMID:19240079
- MT3645 (Beta-hydroxyacyl-ACP dehydratase): involved in, IMP PMID:15928073
- MT3920 (PE domain-containing protein): involved in, IMP PMID:16322769
- MT3046: involved in, IDA PMID:15234978
- MT3646 (DNA-binding protein): involved in, IMP PMID:15928073
- MT3654 (Enoyl-CoA hydratase/isomerase family protein): involved in, IMP PMID:15928073

cAMP catabolic process (biological process, GO:0006198)
- MT3748: involved in, IDA PMID:15182360

carbohydrate phosphorylation (biological process, GO:0046835)
- mak (Maltokinase): involved in, ISS

carotenoid biosynthetic process (biological process, GO:0016117)
- crtB: involved in, ISS

catechol-containing siderophore biosynthetic process (biological process, GO:0019540)
- mbtI: involved in, ISS

cell division (biological process, GO:0051301)
- ftsX (Cell division protein FtsX): involved in, ISS

cell redox homeostasis (biological process, GO:0045454)
- trx-2: involved in, IDA PMID:14871480; involved in, TAS

cell wall biogenesis (biological process, GO:0042546)
- mmpL3: involved in, ISS

cell wall macromolecule catabolic process (biological process, GO:0016998)
- MT2792: involved in, IDA PMID:16942606

cellular response to hypoxia (biological process, GO:0071456)
- MT1534: involved in, IEP PMID:18434250

cellular response to magnesium starvation (biological process, GO:0010350)
- mgtC (Mg2+ transport protein): involved in, IMP PMID:10760138

cellular response to xenobiotic stimulus (biological process, GO:0071466)
- PPE51: involved in, ISS

cholesterol catabolic process (biological process, GO:0006707)
- cyp125: involved in, IMP PMID:20545858
- MT3650: involved in, IDA PMID:19822665
- cyp142: involved in, ISS

cholesterol metabolic process (biological process, GO:0008203)
- MT3650: involved in, IMP PMID:19822655

diadenosine tetraphosphate biosynthetic process (biological process, GO:0015966)
- glyQS: involved in, IDA PMID:19710017

ergothioneine biosynthetic process (biological process, GO:0052699)
- egtD: involved in, ISS

fatty acid biosynthetic process (biological process, GO:0006633)
- MT0665: involved in, IMP PMID:17906131

fatty acid elongation, saturated fatty acid (biological process, GO:0019367)
- MT3907: involved in, IDA PMID:19436070

fatty acid metabolic process (biological process, GO:0006631)
- MT0649 (Uncharacterized protein): involved in, IMP PMID:18979228

fatty acid omega-oxidation (biological process, GO:0010430)
- cyp124: involved in, ISS

galactolipid biosynthetic process (biological process, GO:0019375)
- MT3734 (DUF2304 domain-containing protein): involved in, IDA PMID:21030587

glutathione catabolic process (biological process, GO:0006751)
- ggt-1: involved in, IDA PMID:16452418

glycerol metabolic process (biological process, GO:0006071)
- glpK: involved in, ISS

glycerol transmembrane transport (biological process, GO:0015793)
- PPE51: involved in, ISS

glycerophospholipid biosynthetic process (biological process, GO:0046474)
- pimC: involved in, IDA PMID:11964144

glycolipid biosynthetic process (biological process, GO:0009247)
- pimA: involved in, ISS
- MT1671: involved in, IMP PMID:16704981
- pimC: involved in, IDA PMID:11964144

glyoxylate cycle (biological process, GO:0006097)
- glcB: involved in, IDA PMID:12393860

lactose transport (biological process, GO:0015767)
- PPE51: involved in, ISS

lipid biosynthetic process (biological process, GO:0008610)
- MT2601: NOT involved in, IDA PMID:16952959

long-chain fatty-acyl-CoA metabolic process (biological process, GO:0035336)
- fabG-1: involved in, IDA PMID:19685079

maltose transmembrane transport (biological process, GO:1904981)
- PPE51: involved in, ISS

mannose biosynthetic process (biological process, GO:0019307)
- mpg1: involved in, IDA PMID:11302803

methyl-branched fatty acid metabolic process (biological process, GO:0097089)
- mas-2: involved in, IDA PMID:15749014
- cyp124: involved in, ISS

modification-dependent protein catabolic process (biological process, GO:0019941)
- mpa: involved in, IMP PMID:19836337

modulation of process of another organism (biological process, GO:0035821)
- PPE51: involved in, ISS

mycofactocin biosynthetic process (biological process, GO:0140604)
- mftD (Pre-mycofactocin synthase): involved in, ISS

mycolate cell wall layer assembly (biological process, GO:0071769)
- MT3907: involved in, IDA PMID:14695899

mycolic acid biosynthetic process (biological process, GO:0071768)
- MT0665: involved in, IMP PMID:18048930
- mmpL3: involved in, ISS
- MT3907: involved in, IDA PMID:14695899; involved in, IDA PMID:19436070

negative regulation of phosphate metabolic process (biological process, GO:0045936)
- phoU2: involved in, ISS
- phoU1: involved in, ISS

negative regulation of phosphate transmembrane transport (biological process, GO:2000186)
- phoU2: involved in, ISS
- phoU1: involved in, ISS

oligopeptide transport (biological process, GO:0006857)
- MT3764: involved in, IDA PMID:19671666

pentose-phosphate shunt, non-oxidative branch (biological process, GO:0009052)
- rpiB: involved in, ISS

peptidoglycan metabolic process (biological process, GO:0000270)
- ldtB: involved in, IDA PMID:20305661

peptidoglycan-based cell wall biogenesis (biological process, GO:0009273)
- ldtB: involved in, IDA PMID:20305661

phenolic phthiocerol biosynthetic process (biological process, GO:0097041)
- ppsD: involved in, ISS
- ppsA: involved in, ISS
- ppsB: involved in, ISS

phosphatidylinositol metabolic process (biological process, GO:0046488)
- pimA: involved in, ISS

phthiocerol biosynthetic process (biological process, GO:0097040)
- ppsD: involved in, ISS
- ppsA: involved in, ISS
- ppsB: involved in, ISS

porphyrin-containing compound biosynthetic process (biological process, GO:0006779)
- hemW: involved in, ISS

post-translational protein modification (biological process, GO:0043687)
- birA: involved in, IDA PMID:18509457

propionate catabolic process (biological process, GO:0019543)
- gltA-3: involved in, IMP PMID:18375549; involved in, IMP PMID:16689789; involved in, ISS
- MT1162: involved in, ISS

proteasomal protein catabolic process (biological process, GO:0010498)
- mpa: involved in, IMP PMID:19836337

protein homooligomerization (biological process, GO:0051260)
- lrp: involved in, IPI with UniProtKB:P96896 PMID:15388937; involved in, IPI with UniProtKB:P96896 PMID:18042675
- MT2928: involved in, IPI with UniProtKB:O33342 PMID:16262797
- MT3907: involved in, IPI with UniProtKB:O53579 PMID:16213523

protein homotrimerization (biological process, GO:0070207)
- MT2787: involved in, IPI with UniProtKB:O07213 PMID:19851001

regulation of DNA-templated transcription (biological process, GO:0006355)
- MT2716: involved in, IDA PMID:16263329
- ramB: involved in, ISS
- MT0706.1 (Transcriptional regulator): involved in, IDA PMID:18851927

regulation of membrane potential (biological process, GO:0042391)
- mmpL3: involved in, ISS

response to acidic pH (biological process, GO:0010447)
- gltA-3: involved in, IEP PMID:12081975

response to antibiotic (biological process, GO:0046677)
- MT2792: involved in, IEP PMID:16942606
- MT3778: involved in, IDA PMID:18217931
- MT3469: involved in, IDA PMID:19060136
- MT2601: involved in, IEP PMID:16952959
- mmpL3: involved in, ISS
- fabG-1: involved in, IEP PMID:20966518

response to copper ion (biological process, GO:0046688)
- MT3039 (Integral membrane protein): involved in, IDA PMID:21166899

response to nitrosative stress (biological process, GO:0051409)
- MT2748: involved in, IMP PMID:19040639

response to oxidative stress (biological process, GO:0006979)
- MT2748: involved in, IMP PMID:19040639

response to starvation (biological process, GO:0042594)
- PPE51: involved in, ISS

salicylic acid biosynthetic process (biological process, GO:0009697)
- mbtI: involved in, ISS

short-chain fatty acid metabolic process (biological process, GO:0046459)
- fabG-1: involved in, IDA PMID:19685079

steroid biosynthetic process (biological process, GO:0006694)
- kstD: involved in, IDA PMID:16000729

symbiont-mediated activation of host G protein-coupled receptor signal transduction (biological process, GO:0141104)
- esxB: involved in, EXP PMID:25332123

symbiont-mediated detoxification of host-generated reactive oxygen species (biological process, GO:0141082)
- ggt-1: involved in, TAS
- MT2748: involved in, TAS

symbiont-mediated evasion of host immune response (biological process, GO:0042783)
- MT3810 (DUF4185 domain-containing protein): involved in, IMP PMID:16322769
- MT3333 (Cation/H+ exchanger transmembrane domain-containing protein): involved in, IMP PMID:16322769
- MT2767 (DUF3159 domain-containing protein): involved in, IMP PMID:17353284
- PPE51: involved in, ISS

symbiont-mediated perturbation of host innate immune response (biological process, GO:0052167)
- MT3653 (Oxidoreductase, short-chain dehydrogenase/reductase family): involved in, IDA PMID:21170273
- MT3086: involved in, IDA PMID:21170273

symbiont-mediated response to host defenses (biological process, GO:0052200)
- MT0649: involved in, IMP PMID:18979228

symbiont-mediated suppression of host NF-kappaB cascade (biological process, GO:0085034)
- MT1234: involved in, IDA PMID:21451109

symbiont-mediated suppression of host autophagy (biological process, GO:0140321)
- PPE51: involved in, ISS

symbiont-mediated suppression of host inflammatory response (biological process, GO:0052036)
- MT1234: involved in, IDA PMID:19880448; involved in, IDA PMID:21451109

symbiont-mediated suppression of host innate immune response (biological process, GO:0052170)
- moaD (Molybdopterin synthase sulfur carrier subunit): involved in, IDA PMID:20844580

tRNA aminoacylation for protein translation (biological process, GO:0006418)
- glyQS: involved in, TAS

trehalose biosynthetic process (biological process, GO:0005992)
- mak: involved in, ISS

trehalose transport (biological process, GO:0015771)
- PPE51: involved in, ISS
